# Acrodyostosis

Organism: Homo sapiens
Source: Harmonizome dataset DisGeNET Gene-Disease Associations
Set type: disease
Association: gene-disease associations curated from genetic association studies
Measurement: genetic association by data aggregation from genome-wide association and other genetic association studies

Genes (29):
ACKR3, ADRA1A, ADRA2B, APRT, BRS3, CREB1, CXCR6, EDNRA, ENO1, FZD4, GNAS, GPR151, GPR42, GPRC6A, LGR6, LPAR2, LPAR3, MFAP1, MRGPRX1, MRGPRX3, MRGPRX4, OXER1, PDE3A, PDE4A, PDE4D,
PREX1, PRKAR1A, PTH, SSTR4

Link: https://www.disgenet.org/browser/0/1/0/C4522319
